Organism: Mus musculus
Source: miEAA, miRWalk GO mature

microRNAs (6):
mmu-let-7b-5p, mmu-miR-136-5p, mmu-miR-17-5p, mmu-miR-340-5p, mmu-miR-34b-5p, mmu-miR-7b-5p

microRNA set: GO0045213 neurotransmitter receptor metabolic process
